# fucosyltransferase activity

Organism: Arabidopsis thaliana
Source: Gene Ontology annotations
Aspect: molecular function
Evidence codes: IEA electronic annotation; IMP mutant phenotype; ISS sequence or structural similarity; TAS traceable author statement

Catalysis of the transfer of a fucosyl group to an acceptor molecule, typically another carbohydrate or a lipid.

Genes annotated directly (12):
- FT1 (fucosyltransferase 1): enables, TAS PMID:10373113; ISS PMID:11743104
- FUT10 (fucosyltransferase 10): enables, ISS PMID:11743104
- FUT11 (fucosyltransferase 11): enables, IEA; ISS PMID:11743104
- FUT12 (fucosyltransferase 12): enables, IEA; ISS PMID:11743104
- FUT13 (fucosyltransferase 13): enables, IEA; ISS PMID:11743104
- FUT2 (fucosyltransferase 2): enables, ISS PMID:11743104
- FUT3 (fucosyltransferase 3): enables, ISS PMID:11743104
- FUT4 (fucosyltransferase 4): enables, IMP PMID:24127514; ISS PMID:11743104
- FUT5 (fucosyltransferase 5): enables, ISS PMID:11743104
- FUT6 (fucosyltransferase 6): enables, IMP PMID:24127514; ISS PMID:11743104
- FUT7: enables, ISS PMID:11743104
- FUT9 (fucosyltransferase 9): enables, ISS PMID:11743104

Further genes annotated to more specific terms (6):
- FUT8 (fucosyltransferase 8)
- SPY (Tetratricopeptide repeat (TPR)-like superfamily protein)
- AT1G53770 (O-fucosyltransferase family protein)
- AT5G28960 (alpha-(1,6)-fucosyltransferase)
- AT1G17270 (O-fucosyltransferase family protein)
- AT5G50420 (O-fucosyltransferase family protein)

Identifier: GO:0008417
Parent terms: is a hexosyltransferase activity
Child terms with annotated genes: alpha-(1,2)-fucosyltransferase activity (10); alpha-(1->3)-fucosyltransferase activity (3); alpha-(1->6)-fucosyltransferase activity (1); peptide-O-fucosyltransferase activity (4)
